# resistance to chemicals: normal (cyclosporin A)

Organism: Candida albicans SC5314
Source: Candida Genome Database phenotype annotations

Genes whose perturbation gives this phenotype (1):
- ERG6 (sterol 24-C-methyltransferase): null, heterozygous diploid, classical genetics, also displays wild-type resistance to FK506 PMID:11847103

Parent terms: is a resistance to chemicals: normal
